Structure: tongue papillae
Species: Mus musculus
Database: Alliance of Genome Resources curated wild-type expression
Identifier: EMAPA:32777
Parent terms: part of tongue
Child terms with annotated genes: circumvallate papillae (52); fungiform papillae (32); filiform papillae (22); foliate papillae (9); tongue papilla epithelium (5)
Aspect: anatomical structure

Genes expressed here (11):
- Maob (monoamine oxidase B): (TS26, RNA in situ) PMID:12900932
- Sostdc1 (sclerostin domain containing 1): (TS22, RNA in situ) PMID:14623234
- Six4 (sine oculis-related homeobox 4): (TS23, RNA in situ) PMID:21978088
- Phf6 (PHD finger protein 6): (TS26, immunohistochemistry) PMID:17698420
- Postn (periostin, osteoblast specific factor): (TS24, immunohistochemistry) PMID:18040074
- Avil (advillin): (TS27, knock-in reporter) PMID:18160648
- Uchl1 (ubiquitin carboxy-terminal hydrolase L1): (TS26, immunohistochemistry) PMID:21322090
- Pcna (proliferating cell nuclear antigen): (TS25, immunohistochemistry) PMID:16288735
- Prdm1 (PR domain containing 1, with ZNF domain): (TS26, immunohistochemistry) PMID:12204275
- Epgn (epithelial mitogen): (TS24, immunohistochemistry) PMID:15611079
- Dnmt3b (DNA methyltransferase 3B): (TS25, immunohistochemistry) PMID:16288735

Further genes annotated to more specific terms (79):
Sox2, Gng13, Bmp4, Tas2r118, Six1, Tas2r119, Foxn1, Scube3, Krt6a, Krt2, Gnb3, Lgals7, Pik3r1, Tph1, Krt84, Map2k1, Tchh, Krt1, Alk, Ddc, Sox10, Krt36, Bcl11b, Pkd1l3, Pou2f3,
Wnt11, Tubb3, Efnb2, Calhm2, Trp63, Shh, Ptch1, Homer2, Gnat3, Calhm3, Hoxc13, Tas1r3, Tas2r131, Mapk1, Ndrg2, Krtap13, Krt8, Pax9, Mapk3, Snap25, Krtap9-3, Grhl3, Prox1, Tas2r138, Gnb1,
Plcb2, Mirc35hg, Calhm1, Ctnnb1, Krt35, Rock1, Adgrf3, Tph2, Gap43, Trcg1, Slk, Homer1, Prr15, Cdh1, Tlx1, Krt14, Calca, Hes6, Map2k2, Krt33b, Krt10, Efnb1, Megf9, Eno2, Pkd2l1,
Trpm5, Tas2r108, Eya2, Krt5
